Transcription factor: ZNF354A (zinc finger protein 354A)
Species: Homo sapiens
Database: ChEA3 tissue library, colon
Content: genes co-expressed with the factor in samples of this tissue

Co-expressed genes (300):
ZNF202, PGBD1, AASDHPPT, GLMN, PJVK, LRRC39, DIMT1, TYW3, HEATR6, TMX2P1, ZSCAN32, WDCP, RP11-564D11.3, LYG1, MCMBP, ZNF670, PCGF6, NEDD1, ZNF416, CFAP97, MBLAC2, PYGL, KPNB1, SMIM13, SAXO6,
TUBGCP3, WDR75, SASS6, TAF5, CSNK2A1, RFXAP, ATP6V1E2, WDR53, ZMYM1, MLLT10, RPRD1A, GRPEL2, AHCTF1, ALKBH8, MTNAP1, RIOK1, PSIP1, CDC7, ABHD10, RUMY3, MAP3K7, ETAA1, SRRD, RAB11FIP2, PDCD2,
ZNF146, DCTN4, NRDC, TTF1, HAUS6, PTPN11, XPO5, TRIM37, GTPBP4, MAK16, DSTNP1, FZD6, USP10, AP3M2, NOC3L, EIF3E, DCLRE1A, POLR3G, NKIRAS1, RNMT, MCTS2, CCT8, PPAT, RP11-155G14.5, ST13,
AC069282.6, ARPP19, ANKRD40, UTP18, MCIDAS, MSANTD4, RMP64, SUPT16H, CENPQ, SLBP, EXOSC9, PRIM1, PPP1R8, MTHFD1L, RPA2, GTF3C3, IARS1, BICD2, TXLNG, GPR180, NCAPG, AFG2B, KLHL2, PAX9, PARP2,
XRN2, EXO1, CDC6, TTC27, MTERF3, SLC41A1, ZMYM4, STX2, CDK2, SMC3, PALB2, LDHB, ZNF770, RRP1B, AL022067.1, DDX21, ABCE1, DTL, GNPDA2, GTF2F2, NAA15, ZFP1, CCNJ, CNOT9, SLC22A15,
CCT2, XRCC5, TRUB1, POLR2B, THNSL1, MFAP3L, GEMIN5, NIFK, NEMP1, BLM, AC011290.5, DDIAS, MTHFD2, ATMIN, HNRNPA1L2, ZBTB26, FAF2, CCDC43, METTL4, DDX42, AC004381.6, RPS6KB1, DRC2, U2SURP, AADAT,
RPA1, BUD13, IPO9, ETF1, E2F3, PDS5A, FAM89A, TSEN15, TSR1, DHX40, RYK, WDR3, RFC1, API5, IPO5, USP32, ADSL, BMS1, RPF2, EIF2S1, MTCP1, SRP72, LTA4H, AMZ2, DYNC1LI1,
SLC25A32, CDC40, THUMPD3, GART, KNSTRN, GTF2H3, DNM1L, ASF1A, POP1, DPH5, SNW1, CKAP5, KDM1A, NCAPD3, ZNF280C, PRC1, WNT10B, RBM12, TECTA, ENTR1, QSOX2, CCT4, ABCA11P, BOD1, TOPBP1,
KLHL23, FXR1, COIL, CDC25C, USP13, SLC39A6, ZCCHC7, ZBTB39, CNOT7, IPPK, POLR1E, ZC3HC1, INTS13, EEF1A1, ANKRD61, DEPDC1, NSL1, INTS7, NAP1L1, LYAR, GMPS, AC125232.1, CEP55, LL22NC03-80A10.6, NUP153,
NUP160, CBX1, RP11-562I5.1, BTF3L4, POMGNT2, MCM10, WDR43, NFYB, AC021106.1, KIF2C, TGS1, RP11-320L11.2, PINX1, GFM2, NANP, EIF2A, DHX9, TMEM123, LTV1, NAT10, RACGAP1, HDAC3, HMGXB4, CAPRIN1, NUDT5,
SET, SMARCAD1, CSE1L, WAC, BTRC, DDX46, METAP2, CSNK2A2, TRIM33, HESX1, ARHGAP11A, SNRNP48, RAD18, PIP5K1A, UTP4, NAA25, ZFAND1, RAD23B, RP11-611L7.2, ABITRAM, CCT7, PSMD5, SHCBP1, STX6, AGPAT5,
CKAP2L, TTC4, ANKRD18EP, NOP2, RSL24D1, TRMT6, KIF23, RRAGB, DESI2, NIPA1, FOXK2, PA2G4, GTF2H2C_2, RIOX2, SERBP1, NOP14, POLR3C, GTF2H2B, C4orf46, IPO7, RBBP8, SF3A3, TSN, PSAT1, DDX31
